Organism: Caenorhabditis elegans
Source: Alliance of Genome Resources disease annotations
Evidence codes: IEA electronic annotation

Associated genes (3):
- rgs-10 (Regulator of G-protein signaling rgs-10): marker via orthology, IEA based on Rgs2 (Rno)
- rgs-11 (Regulator of G-protein signaling rgs-11): marker via orthology, IEA based on Rgs2 (Rno)
- rgs-7 (C2 domain-containing protein;RGS domain-containing protein;Regulator of G-protein signaling rgs-7): marker via orthology, IEA based on Rgs2 (Rno)

Disease: female stress incontinence
Identifier: DOID:724
Synonyms: female urinary stress incontinence
Parent terms: is a bladder disease; is a Urinary Incontinence, Stress
